CALR
Homo sapiens, Harmonizome dataset Pathway Commons Protein-Protein Interactions

calreticulin. Calreticulin is a multifunctional protein that acts as a major Ca(2+)-binding (storage) protein in the lumen of the endoplasmic reticulum. It is also found in the nucleus, suggesting that it may have a role in transcription regulation. Calreticulin binds to the synthetic peptide KLGFFKR, which is almost identical to an amino acid sequence in the DNA-binding domain of the superfamily of nuclear receptors. Calreticulin binds to antibodies in certain sera of systemic lupus and Sjogren patients which contain anti-Ro/SSA antibodies, it is highly conserved among species, and it is located in the endoplasmic and sarcoplasmic reticulum where it may bind calcium. The amino terminus of calreticulin interacts with the DNA-binding domain of the glucocorticoid receptor and prevents the receptor from binding to its specific glucocorticoid response element. Calreticulin can inhibit the binding of androgen receptor to its hormone-responsive DNA element and can inhibit androgen receptor and retinoic acid receptor transcriptional activities in vivo, as well as retinoic acid-induced neuronal differentiation. Thus, calreticulin can act as an important modulator of the regulation of gene transcription by nuclear hormone receptors. Systemic lupus erythematosus is associated with increased autoantibody titers against calreticulin but calreticulin is not a Ro/SS-A antigen. Earlier papers referred to calreticulin as an Ro/SS-A antigen but this was later disproven. Increased autoantibody titer against human calreticulin is found in infants with complete congenital heart block of both the IgG and IgM classes. [provided by RefSeq, Jul 2008] (NCBI Entrez Gene Database, 811)

Link: http://www.ncbi.nlm.nih.gov/gene/811
Set type: interacting protein
Association: protein-protein associations from low-throughput or high-throughput protein-protein interaction data
Measurement: association by data aggregation

Genes (1761):
IQGAP2, ITGB2, ILF2, ERBB3, MAP1B, GEMIN4, STAMBPL1, SRSF2, G3BP2, EIF2AK2, PLOD3, TRBC1, MESD, HADHA, SMARCB1, PIK3R1, EHD1, NGLY1, ECH1, FIG4, APOBEC3C, G3BP1, PCYOX1, RAB14, SPTAN1,
VPS45, CALCOCO2, SLC25A3, NAAA, RPS21, NKRF, DOK7, FERMT1, EXPH5, FH, CAMKK2, NUP88, EXOSC3, NCOA7, KHSRP, RPS8, ATL3, RAN, ASPSCR1, PTBP1, SIK3, KRT16, RBM34, ATG5, ANXA2,
RPS13, DNAJC3, ELAVL1, PTK2, PEBP1, RPL23A, B2M, RSU1, HPRT1, STARD7, BECN1, PDPK1, IMPDH2, RAB18, PACSIN2, VPS33B, DKC1, COX4I1, STX12, RPS27, CLPB, EWSR1, NEDD4, RPL7, RUVBL2,
P3H1, RAB5B, PPP1CC, EIF2B4, GOSR1, KIFC1, PKN2, BRIX1, NUP214, HP1BP3, RAB35, LAMP2, LDHB, DDX5, APOB, YIF1A, RFC2, TJP1, PRAF2, ITM2B, ATG3, SLC25A5, GAK, COG5, LPL,
TAF1, GAA, ATF2, ACTBL2, SRSF5, TOP1, KRT78, STK39, GMPPA, TJP2, CPS1, PLEKHG3, HSP90AA2P, GIGYF2, SNRPE, UNC93B1, ATP5PO, PRKACA, LIG3, SRSF1, TPX2, GRTP1, PSMC5, ACACA, PMF1,
GTF3C3, PRKAB2, ERGIC3, SNX9, MTOR, PSMB4, SEC24B, TAPBP, HSPA7, EIF6, VSIG8, NAPA, TPR, WDR62, PPP1R7, NOM1, HSD17B10, RPA3, TBC1D2B, RBM14, LMNA, PIK3R2, DNM1L, LMAN1, KRT85,
CPLX1, RAB5C, TRRAP, CMBL, CLCN7, STAG1, RBBP7, CENPV, RPS12, RRAS, TUBB4B, RPL4, RPLP2, PRKN, SLC25A6, OXSR1, EEF1G, HAUS1, GRPEL1, PPP1CA, DNM2, SUMO4, PPP2R1B, TSHR, AHSA1,
SPR, NR3C1, NONO, SEC61A1, PDIA4, EPHA2, HSPA1B, ACTB, MAPKAPK3, HOOK1, GANAB, GNB1, S100A8, AIFM1, ERBIN, ELMO3, RBM39, GTPBP4, SCP2, NPM1, AP3S1, ARFRP1, ACOX1, MTNR1A, LMO7,
SERPINB3, H1-10, POLR2E, GEMIN5, CSTB, NIF3L1, RPLP1, KRT6B, S100A9, PACS1, LEMD3, RTN3, NOC3L, EIF2B3, TUBA1C, OSBPL10, SIRT7, ITGAV, DNAJA1, HSPA9, SLC6A4, YWHAB, CTNNB1, CSNK1A1, BCAP31,
PON2, RPL7L1, XPO7, RARS1, ARHGEF2, SYNCRIP, POLR2A, RPS18, TFG, PA2G4, TMED2, SUMF2, WASHC2A, RPL21, EIF3B, EXOSC10, RHOT2, LRP1, PDZD8, FUBP1, UBC, REPS1, ADAR, RBBP6, CTSD,
YTHDC2, SLC25A12, MSH3, FGFBP1, VPS37B, CDK2, PGRMC1, PAIP2, ERP44, DUSP3, HNRNPA3, DOP1B, LIN7C, HNRNPK, DDX1, EEF2K, EDEM3, PLEKHA2, RALB, AGL, LGR5, SNX5, RAB15, H2AZ2, RAB10,
STAT1, TBC1D4, ANK2, CHAF1B, PDCD4, TSG101, CAVIN1, SEC23A, ARHGAP8, GOSR2, VDAC3, CNBP, SFXN1, H1-2, CHMP5, SNRNP200, BAIAP2, HNRNPH2, ERGIC2, PHLDA3, KRT4, GART, VPS26A, RPS7, ALDH2,
CPNE1, PTK2B, BLOC1S4, KRT82, ARFGEF1, TOR1B, GNAI1, S100A2, TUBA4A, DDX24, XPOT, GSK3A, RMDN1, RPS2, GPI, RAB17, PLA2G4A, HAT1, CDK11A, KYAT3, DDX27, VRK1, WDR77, RAB13, TMEM160,
HM13, SSBP1, PRMT1, EIF5AL1, RPL13A, TPM1, SMC3, CNP, DCD, HLA-A, WASHC4, HEXA, SEPTIN8, GRK5, EIF3G, GNA11, PRRC2C, GOLPH3L, PPM1A, GRSF1, DCTN2, ATG4B, URGCP, PDS5B, DHX15,
LYZ, USP9X, EXOC7, STX18, SGPL1, CLU, ENO2, RAB9A, TANK, CDC42BPG, SNRPB, MAP1S, LRIF1, KRT17, KRT2, GRB2, GOLPH3, PPIA, PHB2, ROCK1, RPL23, HAX1, RAB11FIP5, MSH2, TAOK1,
TKT, SEC31A, TPD52L2, STXBP2, DHX30, RALA, H2BC13, PSMB1, PSMD12, MAD2L1, F5, GPRC5A, IRS4, RPL10L, MCL1, LAMP1, H2BC21, TGM1, PWP1, ALDH9A1, GNB4, LGALS7B, MDH2, SH3BP1, WDFY3,
HK1, PPL, PIK3R4, GLS, BAG4, KRT6A, TRA2A, QPCT, EFEMP1, SMARCA4, PSMA7, ANXA1, PRKAB1, CAP1, PPT1, RPN1, ASS1, RCN1, RPL30, RIF1, EPS8, YWHAG, PGAM4, RPS4X, COLGALT1,
ATP6V1H, PRPF19, VPS25, RSF1, OSBPL3, LGALS3BP, TGFBRAP1, MDM2, STAT6, KCNH2, MCM3, MGME1, MSI2, ATP6V1E1, SLC27A2, RBBP4, AHNAK, PABPC4, NACA, EFTUD2, ERLIN2, FLNA, LANCL1, CPNE3, P4HA2,
EPPK1, ARFGEF2, VAPB, EEF1B2, UBA52, SEH1L, SEL1L, KRT5, TNIK, MAPK8, PSAP, KLC2, ACTR2, RPS16, SMC4, SYK, GARS1, ATP2A3, PDCD6, ARL15, AP1G1, RAPGEF4, ATP5F1C, CAMK2G, PICK1,
KRT7, SQSTM1, FGD4, SDHB, WASH2P, NXF1, NCBP1, RAB3GAP2, CD1D, TIAL1, TSR2, PLAT, IGF2BP3, CSNK2A2, PTPN1, RPA1, TRAPPC5, DNAJC10, DSC1, VWF, ARCN1, HIBCH, CAD, DTNBP1, EPS8L2,
PRKCSH, NIBAN2, AURKB, RNF5, RANBP1, SMC2, SLC25A13, SYNJ2BP, NAP1L4, HNRNPA0, DPF2, PRF1, VPS4B, FAM133B, GLUD2, HSPA1L, PSMC1, DOCK5, NUAK1, RHOF, PABPC1, ATP6V1G2, DDX21, KTN1, F8,
SNX27, RPS6KA1, FUS, MATR3, XRCC6, DGKK, CHP1, EIF2S2, PKN1, LRRC59, VTN, SFPQ, TUBA1B, PRMT5, OSBPL11, USP10, DNMBP, KRT31, TEFM, DSG1, AP3B1, GUCY2F, HLA-B, ZW10, ATP6V0D1,
RPS3, EVL, TTI1, FRMPD3, VPS35, RABL6, PRPF8, HSPA4, CLTCL1, PCNA, VPS16, IQGAP3, SLC3A2, STK3, ADRM1, CLTC, STK38, RPS26, PSMC4, EZR, SEPTIN2, CHMP1A, PTPN6, PDCD6IP, ZFYVE1,
NIP7, PABPN1, S100A11, NF1, MTHFD1, HNRNPA1, SF3B3, NUDT16L1, SFT2D3, PPM1B, VAV2, DDX3X, ZFPL1, TOR1A, SNAP29, COG4, STRAP, USP8, ACTN1, PRKCD, EIF2D, PEF1, RPL27A, SRSF7, EXOSC9,
RPS19, OAT, RHEB, MTPN, STAM, MSH6, PSMC2, PPP2CA, S100A10, CTSA, RPL28, NUCLEOLIN, IMMT, DLAT, SNX4, ANXA6, ATP5F1B, SNRNP27, HNRNPD, TTBK2, CAPN1, HNRNPUL1, RINT1, TM9SF1, CLN5,
PLEKHA7, ANKRD11, AR, ACBD3, ACAT1, TMC1, TXNDC5, RPL10, ABCD3, SERPINB4, IGHM, PDHB, TP53BP2, KNTC1, WDFY1, FASN, TCP1, RPL10A, SMARCC2, YWHAQ, CLASP2, UGGT1, SUN1, LGR4, SRRM2,
HNRNPL, AAMP, GOLT1B, GYG1, PHGDH, MARK3, RAB11B, CPSF6, CTPS1, LUC7L2, TTC19, DYNLRB1, VASP, TMEM33, NEU1, MYL6, PSEN1, GRWD1, RNF126, RANBP2, SDHA, YBX1, SHD, TSC1, ERLIN1,
TRAF6, EIF3H, CUL3, FGB, PRKAG1, HSDL2, ATG7, EIF3L, EIF1B, MARCKS, MVP, PITPNA, SRP9, KRT33B, POFUT1, ARHGAP1, RAB5IF, PSMA3, ARPC5, PSMB3, DHX36, PLEKHH1, PSMA6, HOOK2, PPP1R9B,
SMAD4, CCT8, SAP18, DSG4, GLA, PIM1, GTPBP10, DNAJB1, ARPC1B, CANX, SLC30A9, PCBP2, MAP2K4, ULK3, RPS5, LYAR, RPL27, ARHGAP35, STRBP, IGHG2, KARS1, NSMCE3, EPB41L2, RAB5A, SIGMAR1,
TAGLN2, ANXA5, KIF20B, DYNLL1, SUZ12, ADAM10, HGS, CLN6, NEDD1, ATP6V1A, COPG1, BLOC1S1, RPL36, PLS1, GOLGB1, USH1C, CHMP1B, NKIRAS2, CASC3, MRPS23, MCM5, GOT2, P4HB, EIF2B2, FNBP1L,
CTNND1, HNRNPF, NBR1, RPN2, SH3GLB1, KRT14, RPL35, RRP1, RAB2A, EEF1A1, STAT5B, RPL38, ARPC1A, PGAM5, GADD45GIP1, NFKB1, PCBP3, COMMD3, GCN1, LDLR, TBKBP1, THBS1, RPA2, SNX3, RABEP1,
PCTP, RPL11, RANBP6, GAPVD1, OSBPL8, CARM1, DDX20, TMED9, RPS29, TIA1, PCBP1, MAPK8IP3, C11orf68, EIF5A, ATR, LARS1, RPS15A, SRSF3, ACOT11, SAMHD1, SEPTIN7, C8orf33, QARS, SRSF10, RUVBL1,
ABI1, MAPK7, ACADVL, AARSD1, RTRAF, RPS11, UQCRC1, GLB1, VTA1, GDI2, GTPBP1, BCKDHA, SHB, SNRPD1, CIRBP, EXOC5, CCT3, PLEC, RPS6KA3, HNRNPAB, ARF4, U2AF1, EEF1A2, VAPA, CCT4,
RPL13, TEX10, ITGA2B, SPTBN1, IRF9, HSPA8, DSC2, TXNDC12, PLEKHA5, MAP3K11, PRPF6, SPC25, UNC80, FAU, SNX8, CSTA, CDIPT, SRRT, ATP2A2, PAK2, AP2A2, RTCB, SRSF4, VPS11, DGKQ,
PTGES2, DDX39A, LAMB2, HSPH1, PSMB5, SNRPD3, LARP1, MYO1C, PSMD11, HSPA4L, STX4, RAB7A, PIGK, CADPS2, CTTN, PSMD4, RAB25, SIK2, NUDT1, RNF2, PSMD2, RPS24, MAPK3, MARK2, CAMK2D,
MAPK13, CCND1, SNRNP70, SNX7, EPS8L3, RCN2, RRAS2, HNRNPDL, MYBBP1A, RPL15, NME2P1, TAB2, ARF1, RIN1, PLA2G4B, PPIF, ITPK1, ERLEC1, SEPTIN14, MAP2K1, NEK9, PKP1, ELF3, EEF1A1P5, FLII,
AGO2, PDIA2, HIP1R, LSM12, RAB1B, HSPD1, SNAP23, SCAMP3, TRAPPC3, RBMXL2, TRIM45, POF1B, CCDC50, CS, PKM, PDS5A, EIF4A3, DNAJB11, BMP2K, MLEC, ALB, WASL, LRRC15, APOBEC3B, PSMA4,
DOK1, TPM3, PRPH, RAP1A, TNPO1, PRKAG2, HSPE1, PSMA1, SCFD1, H2AC4, ITGAL, BIN1, HDAC6, WBP2, RPS6, BCL2, KRT35, GLYR1, STARD10, KLC4, FBL, CAB39, RAB39A, VPS33A, CBS,
PSMC6, LRBA, CDSN, PRDX3, CHD3, KPNB1, PES1, IQGAP1, TRBV12-3, LSM2, RPS14, SCARF1, COPZ1, STX17, COA6, LIMA1, IGF2BP1, RHOC, VPS36, PSMC3, PRH2, RPL6, RPS3A, MYOF, ANXA9,
SNRPC, DDX39B, PTPN9, RABL3, PURA, RAB3GAP1, EIF3D, SCAMP1, VPS51, SQOR, KRT19, H2AX, CKB, KRT75, SNX17, ATP5F1A, COG3, SDF2L1, TIMM9, CRKL, BTF3, HSPA6, PGK1, NUDC, DUT,
SRSF6, DDB2, XPO1, NUP210, FLNB, RPL3, YBEY, FLOT1, TACSTD2, CALU, ARPC3, MARS1, UPF2, MDN1, CALML5, KRT10, TMEM38B, RPS6KA5, TBC1D1, MPG, TNFAIP8, HSP90AB1, RFC4, RPL31, MOB1B,
RUFY1, HSD17B4, RPTN, XRCC5, RPL19, ATG16L1, YBX3, LLGL1, RPL37A, ANKFY1, NACA4P, ATP6V0C, SEC24C, CAMK1D, CDC42, MTREX, RBX1, OSBP, S100A16, DOCK6, SYNE2, MOV10, GOLIM4, TFAM, SHMT2,
PCMT1, AKT1S1, SNX14, FLG2, FLCN, COPA, TBC1D17, SNRPA, ITGA2, GAPDH, CDK3, SLC25A33, RPS6KA6, EIF5A2, HSPA5, EIF2B5, VIM, MYO7B, NOP2, CUX1, TMED1, CBR3, DHX9, GSN, ALDOA,
EPRS1, PRKAA2, FBN1, ARAP1, C18orf32, CNN3, GRIPAP1, MAPK1, TMED10, AP2M1, ARF6, BASP1, ATP5MG, SEC24A, TFRC, ACAP2, VIPAS39, SNF8, NRBP1, ATP1A1, MARK4, KRT18, STX5, RPS28, TLN1,
RAP2B, ALYREF, CSE1L, PSMD3, TLN2, PFN1, ERGIC1, NIPSNAP2, ANXA7, GPC6, MOSPD2, TRAPPC4, RRBP1, RBM4B, SDF2, IPO7, ARL2, KRT3, PRDX6, ANXA4, ARAF, F7, GTF2I, KRT9, AZGP1,
SCAMP4, DCTN3, STEAP3, SNX2, AIMP1, VPS52, CKAP5, PSMB2, UBE2R2, GM2A, USE1, EXOC2, CASK, SH3GL2, NSUN2, DYNC1LI1, VDAC2, MRPL16, FNIP1, CD40, YAE1, POLR1C, SWAP70, EIF3A, JAK1,
PITPNM1, H1-5, SKP1, CPSF1, MYH9, ATM, NF2, AHSG, ARL5A, TUBGCP2, HACD3, PRKCZ, RAB23, RFC1, SRP14, RPF2, PRDX5, JAG1, ALDH3A2, MAPK6, PSMA2, TRAP1, SEPTIN11, CISD2, ACTN4,
DIAPH1, ITGB4, SERPINH1, LETM2, EXOC3, NUDT21, VAMP7, ACADM, SPECC1L, DSP, FUT8, RPS9, CDC23, ERO1A, SCARB2, DYNC1H1, HSP90AA1, CD44, TXLNA, HSPB1, THG1L, GBA1, RAB43, STK10, ARL1,
RHOG, H3C2, CYP2C8, ARAP3, CLIC1, RO60, MAP2K3, CNPY3, XRN2, LGMN, YWHAZ, TNFRSF10D, THOC6, SLC2A1, PHB1, AGO1, SNX15, HSP90B1, EXOC8, EXOC1, TUBB, SFT2D2, RPS6KA4, VTI1A, SRSF11,
ZC3H4, BSG, TAOK3, PRKAR2A, PLIN3, MAPRE1, VAMP3, ILKAP, TPM4, DDOST, COXFA4, DLST, NCSTN, CDC42BPB, VDAC1, VPS4A, ARL8A, IST1, RPS10, TRIM24, RANBP17, DARS1, UQCRC2, KBTBD6, BAZ1A,
NKX2-1, IARS1, ARL8B, KIF11, DNAJC13, ITGA5, ACTA2, MAPK14, WDR11, TXN, ASAH1, PSMD1, SNX12, UPF1, RPL7A, POFUT2, HNRNPH1, NAXE, RPS17, KRT8, CHEK1, GNB2, PAICS, CSNK1D, RACK1,
EBNA1BP2, GYS1, ARHGAP17, PTP4A1, RASL11A, ITGB1, JUP, SNAPIN, HYOU1, RPL35A, LSG1, AP2A1, AP3M1, MOGS, PIP, RNMT, SH3GLB2, NSMAF, PFDN5, SUPT16H, ENO1, SNX6, SGK3, NQO2, FAM91A1,
CSNK2A1, AP3D1, WASHC5, KIF1A, RMND1, GNL3, PDIA5, MON2, CLTA, ERP29, CCT6A, RHOA, BCCIP, NRAS, RPL18A, SEC23B, PDIA6, BCAP29, U2SURP, CHI3L2, SEC61G, GABARAPL1, SOD2, RAB6A, SNRPG,
MAX, RBM28, KRT1, CYP4Z2P, SF3A1, ACSF2, SERPINB13, STOML2, GOLGA7, DHCR24, FER, RPL14, PPP1CB, RAB1A, GNAQ, RRS1, EIF3C, ZWINT, RHOT1, RACGAP1, SH2D3A, PPP2R2A, DHX57, UCHL3, SMC1A,
HAUS3, PLEKHA1, RPLP0, ANXA3, FGD3, SF3B2, AZI2, TBC1D15, HLA-G, GPC4, SF3B1, PLOD1, ZNF510, CYCS, TBK1, TOM1, ATP1A2, HCFC1, LMAN2, ANXA11, LLGL2, POLR1A, ZC3HAV1L, ILK, STX3,
TAP1, RDX, SSB, STBD1, PLP1, RPSA, RAB20, ZNF638, NUMA1, PYGL, AMPD1, LDHA, TIMM50, SEPTIN10, MIF, COPB2, KRT24, EEF2, RAC1, EXOC4, SCAMP2, SF3B4, NAP1L1, KIF4A, KRT6C,
TEC, MCM2, BCAS2, PRPF38B, DOCK1, LPP, ARHGEF1, ILF3, MBL2, PRKAA1, IPO5, MVB12A, EIF4A1, GALC, RPL34, MRE11, BAZ1B, KIF5B, DYNC1LI2, RFC5, ARG1, SNPH, TF, GSK3B, BLOC1S2,
ECPAS, RAB8A, KLC1, YKT6, STAT5A, ABHD10, CNN2, NAPG, ANAPC7, SNRPF, PSME3, TSLIG3A, SMAD2, FTO, HNRNPU, RPL8, MELK, RABAC1, UBD, VAC14, MYDGF, HTT, ARHGEF10L, MYO6, EHD4,
PLRG1, PIK3C2B, RPL18, VPS29, KSR1, PARP1, RAB21, PSMD13, KRT71, NIPSNAP1, OS9, XPO4, STIP1, COPB1, LYN, AAK1, SERPINB2, TARDBP, HSPA13, PDXK, DYNC1I2, ITGA3, TRIM21, AP1M1, TOR1AIP2,
NAT10, EXOC6, TRIM28, H1-0, PRPF39, CIB1, AGK, ZWILCH, KIR3DL2, VPS18, VPS28, RTN4, EEF1D, KRT77, MAP2K2, SUMO2, KRT76, TMEM43, PPA1, RPL32, RCBTB1, DNAAF4, MSN, PSPC1, SNX1,
PUF60, EXOSC2, PRDX2, HADHB, EXOSC4, COPE, RPL5, RPL22, KRT13, VPS39, H1-6, UBA1, FAM120A, AP2B1, CLGN, NME1, TNRC6B, KRT15, GSTP1, MAPKAPK2, HMGB1, MAGT1, NEK6, HNRNPR, CDC5L,
SCFD2, CDK5, BET1, STXBP3, TELO2, TUBB2A, PPP4R3A, CDK1, ATP6V1C2, ATP6V1G1, CCT2, STX16, CHD4, CHLSN, PITPNB, UBA5, IPCEF1, DDX17, PPP2R2B, PSMB6, HNRNPC, PRKDC, EIF3I, RPS25, LAMTOR3,
XRCC1, H4C6, DSC3, RABL2A, PPIB, SH3GL1, SOX2, SFN, GAR1, TBC1D10B, TMX1, PLS3, ANP32B, EPB41, ATP6V1D, DAZAP1, SLK, DST, AIMP2, IRGQ, RAB19, CDC42SE2, BUB3, SNTB2, PGAM1,
GBF1, RAB11A, ABR, IKBKE, CKAP4, DDB1, SMARCC1, TBC1D9B, FTSJ3, LARP4B, CALM1, CHMP6, APMAP, KEAP1, TUFM, VAT1, PHLDA2, PGAM2, SURF4, PPP2R1A, USO1, HNRNPA2B1, KRT80, GOPC, WASF2,
SOX15, ZFP91, NUP50, GNAS, APP, PPP3CB, DLD, RPL24, ARHGEF26, EXOSC1, EPDR1, PLEK2, VCP, AP1M2, SNX13, SSR4, TUBB1, AIDA, PLEKHF2, RPL26L1, RAB33B, PRKCA, WLS, UHRF1, MYH14,
RPL12, EIF4G1, NAGLU, RAE1, RBMX, ANP32A, SRPK1, SAR1A, EPHB2, APPL2, FBXO22, CHMP2A, HNRNPH3, ATP6V1C1, PIN1, EIF3E, MYC, RIMS1, GABARAP, U2AF2, FKBP10, EIF2B1, ATP6V1B2, CCT5, CCT7,
PRDX1, CHTOP, SEC61B, RAP1GDS1, EPB41L5, PRDX4, EGFR, PDIA3, TSR1, SERBP1, GNAI3, RPL17, RANGAP1, SEC22B, PRKCI, TP53BP1, BLOC1S6, SUB1, RPS23, AP1S1, SACM1L, IDS, DGAT2L7P, GFAP, HLA-C,
RIC8A, RPS20, DIDO1, BLOC1S5, TENM3, SEPTIN9, FSCN1, HLA-F, STAT3, NSF, TAP2, HNRNPM, TUT4, PPP5C, TPI1, H1-1, MPP2, TAF15, STK4, CACYBP, SCYL1, LRP10, RAB2B, BCL2L2-PABPN1, LIN7A,
IGF2BP2, RCC2, PFN2, HBA2, ARL6IP1, PCBD1, HLA-E, ARF3, IGKV1-5, PIK3CA, S100A4, RSL1D1, TXLNG, MCRIP2, STAU1, CAPZB, WDR45B, DDR1, KHDRBS1, CAT, NCAPG, MYH10, C1QBP, PTMA, MCCC2,
SDF4, ARHGAP18, DES, HRNR, LRCH4, SNRPD2, CDK4, GABARAPL2, TNK1, VAMP8, STX7, ITGA4, DAP3, MRPS7, TNK2, RB1, ALDOC, STARD5, CAPRIN1, KIR3DL1, GNAI2, DDX6, ECSIT, AURKA, RBM4,
YTHDF2, CYC1, KIF2A, HIP1, CFL1, AHCY, BNIP1, WDR5, TGM3, SELENBP1, YWHAE
